# PKCZ/Prkcz

Organism: Rattus norvegicus
Source: PTMsigDB
Category: kinase substrate sites curated by PhosphoSitePlus

Substrates and sites (4):
- Akt1 (AKT serine/threonine kinase 1): T34
- Atp1a1 (ATPase Na+/K+ transporting subunit alpha 1): S16; S23
- Irs1 (insulin receptor substrate 1): S318
- Prkcz (protein kinase C, zeta): T560
